# hormone receptor binding

Organism: Homo sapiens
Source: Harmonizome dataset GO Molecular Function Annotations 2023
Set type: molecular function
Association: gene-molecular function associations from curated gene annotations
Measurement: association by literature curation

Interacting selectively and non-covalently with a receptor for hormones. (Gene Ontology, GO_0051427)

Genes (19):
NPPB, PTHLH, PTH, NPPA, TYK2, JAK1, NPPC, GH1, CSH2, GHRH, SOCS2, CSHL1, CCK, JAK2, VIP, LEP, GH2, ADCYAP1, CSH1

Link: http://amigo.geneontology.org/amigo/term/GO:0051427
